gemcitabine
Homo sapiens, Harmonizome dataset GeneRIF Biological Term Annotations

A 2'-deoxycytidine having geminal fluoro substituents in the 2'-position. An inhibitor of ribonucleotide reductase, gemcitabine is used in the treatment of various carcinomas, particularly non-small cell lung cancer, pancreatic cancer, bladder cancer and breast cancer. (Chemical Entities of Biological Interest Ontology, CHEBI_175901)

Set type: biological term
Association: gene-biological term associations from literature-supported statements describing functions of genes
Measurement: association by literature curation

Genes (90):
- TP63 (tumor protein p63)
- TERT (telomerase reverse transcriptase)
- PIM3 (Pim-3 proto-oncogene, serine/threonine kinase)
- AKT2 (AKT serine/threonine kinase 2)
- SMG1 (SMG1 nonsense mediated mRNA decay associated PI3K related kinase)
- SBF1 (SET binding factor 1)
- EGFR (epidermal growth factor receptor)
- CSNK2A1 (casein kinase 2 alpha 1)
- CD44 (CD44 molecule (IN blood group))
- MIR205 (microRNA 205)
- BCL2A1 (BCL2 related protein A1)
- MST1R (macrophage stimulating 1 receptor)
- DCK (deoxycytidine kinase)
- SMARCC1 (SWI/SNF related BAF chromatin remodeling complex subunit C1)
- ALDH1A1 (aldehyde dehydrogenase 1 family member A1)
- MCL1 (MCL1 apoptosis regulator, BCL2 family member)
- AKT1 (AKT serine/threonine kinase 1)
- CAPG (capping actin protein, gelsolin like)
- PLK1 (polo like kinase 1)
- ORC2 (origin recognition complex subunit 2)
- MIR21 (microRNA 21)
- MIR221 (microRNA 221)
- MIR497 (microRNA 497)
- AICDA (activation induced cytidine deaminase)
- RAD17 (RAD17 checkpoint clamp loader component)
- NOTCH1 (notch receptor 1)
- HSPB1 (heat shock protein family B (small) member 1)
- ERBB2 (erb-b2 receptor tyrosine kinase 2)
- ISG15 (ISG15 ubiquitin like modifier)
- PARK7 (Parkinsonism associated deglycase)
- ANXA2 (annexin A2)
- APEX1 (apurinic/apyrimidinic endodeoxyribonuclease 1)
- MIR181B1 (microRNA 181b-1)
- BNIP3 (BCL2 interacting protein 3)
- MIR133B (microRNA 133b)
- CHFR (checkpoint with forkhead and ring finger domains)
- MAPKAPK2 (MAPK activated protein kinase 2)
- PTGS2 (prostaglandin-endoperoxide synthase 2)
- MUC4 (mucin 4, cell surface associated)
- NFE2L2 (NFE2 like bZIP transcription factor 2)
- PYCARD (PYD and CARD domain containing)
- SPARC (secreted protein acidic and cysteine rich)
- NTRK1 (neurotrophic receptor tyrosine kinase 1)
- FCGR3A (Fc gamma receptor IIIa)
- PGK1 (phosphoglycerate kinase 1)
- BIRC5 (baculoviral IAP repeat containing 5)
- ERCC1 (ERCC excision repair 1, endonuclease non-catalytic subunit)
- NOTCH3 (notch receptor 3)
- CDA (cytidine deaminase)
- NOTCH2 (notch receptor 2)
- STAT3 (signal transducer and activator of transcription 3)
- AQP3 (aquaporin 3 (Gill blood group))
- ERCC2 (ERCC excision repair 2, TFIIH core complex helicase subunit)
- BRS3 (bombesin receptor subtype 3)
- SLC29A1 (solute carrier family 29 member 1 (Augustine blood group))
- MIR320C1 (microRNA 320c-1)
- MIR29B1 (microRNA 29b-1)
- RUNX3 (RUNX family transcription factor 3)
- PDGFD (platelet derived growth factor D)
- PVT1 (Pvt1 oncogene)
- EIF5A (eukaryotic translation initiation factor 5A)
- ZNF195 (zinc finger protein 195)
- TFAP2A (transcription factor AP-2 alpha)
- RRM2B (ribonucleotide reductase regulatory TP53 inducible subunit M2B)
- MYC (MYC proto-oncogene, bHLH transcription factor)
- CASP3 (caspase 3)
- FKBP5 (FKBP prolyl isomerase 5)
- SLC28A1 (solute carrier family 28 member 1)
- RRM1 (ribonucleotide reductase catalytic subunit M1)
- TERF2 (telomeric repeat binding factor 2)
- VEGFA (vascular endothelial growth factor A)
- HMGA1 (high mobility group AT-hook 1)
- DIABLO (diablo IAP-binding mitochondrial protein)
- XIAP (X-linked inhibitor of apoptosis)
- BHLHE40 (basic helix-loop-helix family member e40)
- SRI (sorcin)
- SLC29A3 (solute carrier family 29 member 3)
- PRDX2 (peroxiredoxin 2)
- UBE2M (ubiquitin conjugating enzyme E2 M)
- KAT7 (lysine acetyltransferase 7)
- CSF3R (colony stimulating factor 3 receptor)
- ABL1 (ABL proto-oncogene 1, non-receptor tyrosine kinase)
- BCL2L2 (BCL2 like 2)
- RELA (RELA proto-oncogene, NF-kB subunit)
- AKT3 (AKT serine/threonine kinase 3)
- RRM2 (ribonucleotide reductase regulatory subunit M2)
- CYCS (cytochrome c, somatic)
- RAF1 (Raf-1 proto-oncogene, serine/threonine kinase)
- MIR142 (microRNA 142)
- MYCN (MYCN proto-oncogene, bHLH transcription factor)
